GO term: mitochondrial large ribosomal subunit binding
Species: Arabidopsis thaliana
Database: Gene Ontology annotations
Description: Binding to a mitochondrial large ribosomal subunit.
Identifier: GO:0140978
Synonyms: mitochondrial ribosomal large subunit binding
Parent terms: is a ribosomal large subunit binding; is a mitochondrial ribosome binding
Aspect: molecular function
Evidence codes: IBA biological aspect of ancestor; IDA direct assay

Genes annotated directly (2):
- AT1G60770 (Tetratricopeptide repeat (TPR)-like superfamily protein): enables, IDA PMID:40633123
- AT1G67620 (Lojap-related protein): enables, IBA
